# pecazine

Organism: Homo sapiens
Source: DrugCentral

Targets (18):
- SLC6A2 (solute carrier family 6 member 2): pKi 5.73; transporter
- CHRM1 (cholinergic receptor muscarinic 1): pKi 7.721; gpcr
- HTR2B (5-hydroxytryptamine receptor 2B): pKi 6.485; gpcr
- HRH1 (histamine receptor H1): pKi 8.504; gpcr
- SIGMAR1 (sigma receptor chaperone 1): pKi 7.119; membrane receptor
- HTR6 (5-hydroxytryptamine receptor 6): pKi 6.069; gpcr
- GFER (growth factor, augmenter of liver regeneration): pAC50 7.01; enzyme
- ADRA1D (adrenoceptor alpha 1D): pKi 7.237; gpcr
- CHRM4 (cholinergic receptor muscarinic 4): pKi 7.721; gpcr
- ADRA2B (adrenoceptor alpha 2B): pKi 6.742; gpcr
- HTR2A (5-hydroxytryptamine receptor 2A): pKi 6.959; gpcr
- HTR2C (5-hydroxytryptamine receptor 2C): pKi 6.587; gpcr
- CHRM2 (cholinergic receptor muscarinic 2): pKi 6.697; gpcr
- DRD3 (dopamine receptor D3): pKi 6.167; gpcr
- CHRM5 (cholinergic receptor muscarinic 5): pKi 7.553; gpcr
- CHRM3 (cholinergic receptor muscarinic 3): pKi 7.398; gpcr
- ADRA2A (adrenoceptor alpha 2A): pKi 6.263; gpcr
- MALT1 (MALT1 paracaspase): pIC50 6.38; enzyme
